Organism: Homo sapiens
Source: Harmonizome dataset Pathway Commons Protein-Protein Interactions
Set type: interacting protein
Association: protein-protein associations from low-throughput or high-throughput protein-protein interaction data
Measurement: association by data aggregation

Genes (19):
ABI1 C8orf33 CACNA1B DNAJB5 HTT KAT2B MAP1LC3B MORF4L1 MORF4L2 MRGBP PAM16 RB1 RBL1 RPA3 SUV39H2 TK1 TRRAP UBC ZDHHC17

Set: MRFAP1
Morf4 family associated protein 1. This gene encodes an intracellular protein that interacts with members of the MORF4/MRG (mortality factor on chromosome 4/MORF4 related gene) family and the tumor suppressor Rb (retinoblastoma protein.) The protein may play a role in senescence, cell growth and immortalization. Alternative splicing results in multiple transcript variants. [provided by RefSeq, Jan 2013] (NCBI Entrez Gene Database, 93621)
Link: http://www.ncbi.nlm.nih.gov/gene/93621
